MOGGUVW
Homo sapiens, Harmonizome dataset DepMap CRISPR Gene Dependency

Anaplastic Astrocytoma cell line (Cancer Dependency Map)

Link: https://depmap.org/portal/cell_line/ACH-001126
Set type: cell line
Association: gene-cell line associations by sensitivity of cell line to gene knockdown
Measurement: relative cell proliferation

Genes (1091):
NAPB, NIPSNAP2, AADACL4, LACC1, A2ML1, ATF2, MROH9, MSANTD4, CD48, LRRC52, NECAB1, FAM111A, IQUB, ICA1, LEKR1, SCN3A, KERA, ZFP62, TFPI, THAP2, SCN10A, ELMOD1, FMR1, CIBAR1, PRR14L,
BMP3, SH2D4A, PDZD9, GLOD4, ANKRD50, KRT9, PTER, PROKR2, SETMAR, UBP1, CLEC12A, MAP2K4, AGR3, ZNF383, C1orf87, ZNF841, TAS2R8, RAP1GDS1, ZBTB41, ECM2, PACRGL, CFAP47, PARP11, RNF133, ERP44,
DEFB1, IL20, HGF, GPR22, CNN1, EYS, KANK4, PPP2CB, SLC22A10, PARP8, CTSO, PLSCR1, SPEF2, SYNC, TMC5, SGCD, SCIN, SCEL, SP110, SMIM20, SLITRK2, PPFIBP2, C1S, RAD51AP1, STX3,
UEVLD, APLN, NANP, ARHGAP6, TENT5D, FKBP5, EPPIN, SULT1E1, ZNF57, CCR1, CDKL3, ABRACL, CACNG1, BEND6, ANGPT1, MTERF2, CRBN, TMEM184C, GLT1D1, CEP15, ERAP2, ABCA6, SAT2, SMR3A, CCDC110,
SH3GL2, NEK10, CERKL, BLOC1S6, SEC22C, FLG2, DDIAS, CNKSR3, ZNF709, ADGRE3, CCL17, BIVM, C2orf15, NANOGNB, PLCB4, PIAS2, PCDHA8, ACVR2A, ISG15, ELOVL4, PELI1, PJA2, ZNF223, VN1R2, LRGUK,
CUTC, LYRM7, SMIM21, UBE2U, ZNF43, ZNF597, C4orf36, ZNF107, RABEP1, ZNF564, ZNF681, YIPF1, SKAP2, ADGRE1, CHD9, FAN1, BBS10, ITGB3BP, AGBL3, PRKAG2, ABHD17B, CXCL17, MET, PNPLA8, BLTP3B,
CAPNS2, ZNF816, GLRA2, ZNF175, PAQR8, TRA2A, RGS13, NAP1L2, RNF24, RNF180, S100PBP, RIDA, NHLRC3, RALGPS1, GPT2, ARSB, RBM45, MAP2K5, TMEM135, KRT13, SLC37A2, ATP5MJ, PTPN4, FHL5, CHD5,
CYP4A11, CEP126, ZNF480, CLEC9A, LRRC28, NPVF, LRTM1, HNRNPH3, LMAN2L, ENTPD7, DENND1C, SPATA9, ZNF880, ZNFX1, SNX6, TMEFF1, CASP3, BCORL1, FAM216B, AIDA, CALCOCO2, HMGB4, CHI3L2, MCMDC2, SAR1A,
MPPED2, ZNF684, TMBIM4, SLC28A2, ADORA1, USP29, XIRP2, CEACAM7, ZNF845, C12orf42, FAM110A, FCRL4, PTEN, PYGO1, UGT2B15, STX8, TAS2R19, PTTG2, MIA2, ECI1, ZNF222, DDAH1, MEIOB, PPP1R18, PPP3CB,
ODF2L, ITGA1, IFT81, AP4S1, ZNF529, NDUFS4, SLTM, CUZD1, MTERF1, BZW1, CCDC91, PRAME, LY75, UTP14C, TINAG, C1orf54, TMIGD1, STAM2, ASCC1, PRELP, ARL1, SNX1, SAXO2, CCL7, MARF1,
PPFIBP1, ERG28, ADAM17, OCEL1, SCRN3, ARL14EPL, SPANXN2, CYP3A43, ZNF665, NETO2, CETN2, CCR2, WDR5B, PGBD1, HESX1, NUDT9, SLC7A13, ARHGEF12, DYRK4, PRAMEF12, EFCAB14, ANKRD1, PCDHGC4, ZNF500, PCMTD1,
SETDB2, ZNF714, STAG1, RASSF6, EVI5, ERLN, KIAA0825, P4HA3, SLC25A40, MMAB, ZNF214, RPS6KB1, DDX50, PMCH, PLEK, GYPA, SYT4, ATG4A, ASXL1, NOSTRIN, KCNH5, PANK2, CREBRF, MANSC4, RTKN2,
PCOLCE2, ARL14EP, C6orf89, RAD9B, PCDHGA6, TLR6, EIF4E1B, CARNMT1, TAS2R42, OTUB2, COMMD10, RIN2, LRRC40, ZNF711, PRDM7, CD9, CYTH1, CRH, PEX19, ARFGAP3, RAD52, RMDN2, HTR1F, MAP7D3, CNTRL,
CERS5, TLR7, ZNF502, MYCBP, SULT2A1, MICU2, KLB, TERB2, ZYX, RBPMS, LRCH2, ZNF721, AKR1C2, VAMP4, SPEM2, METTL21C, UBE2D2, HMGCLL1, ZNF418, ZNF331, SEC14L2, AKAP6, PSME3IP1, RUNDC1, CYP4Z1,
MAGEB1, SCAPER, MS4A14, SPA17, AKAP3, ZNF804A, IL1A, PLS1, SBF2, DESI2, GBP7, PPID, MPPE1, FAM76A, ANKMY2, TBC1D5, CCDC148, GALNT18, ZNF430, RAB5A, GNB4, SPINK14, KIF3A, IL26, CWC27,
DENND5B, MARK1, MAJIN, ZNF737, GNPDA2, AKAP19, BTRC, PCDHGC5, FTO, NSFL1C, DNAJC16, OTOR, CFAP69, WFDC10A, ACAP2, CACNG2, NFATC4, UGT3A2, CLUL1, GSK3B, KIAA1586, RNASET2, IFT38, TBC1D2B, TTLL5,
PARP2, C3orf62, ZBED11, ATAD1, PEX14, DCAF6, RIPOR2, ZBTB8A, CGAS, NR5A2, FCGR2B, PGM2L1, CHD2, LYSMD3, SEMA6D, COCH, TXNDC12, SWAP70, ZNF555, SULT1B1, CBX5, TMCC3, PCDHGA7, SCGN, SERPINB6,
CCDC30, CPA3, TSPAN19, CRIPT, CDK17, INPP1, CCL18, DNAI3, SPATA17, BNIP3, SLFN12, TXNDC8, DSEL, DEPDC4, PAPPA, TBATA, CD33, FGGY, SLC39A12, ZFAND4, EBPL, COL4A3, KRTAP3-2, PHTF2, HYAL4,
SYCP1, GLUD2, FBXO43, PIK3R3, UBE2J1, HDGFL3, CCDC73, ICA1L, CCDC102B, CCDC69, CLXN, PITPNM3, OSMR, IL36R, HSBP1L1, NUGGC, DNAJB7, ARL6, ZNF486, PRR5L, CCNT2, ANKRA2, ACKR4, CLEC4M, SLC6A4,
UGT1A10, DMC1, AP3S1, PPP2R5A, SERINC3, ADD3, ZFYVE16, GSTA5, PSG1, CD3E, RNF10, PANK1, ZNF212, CCR3, ZBTB14, SNTN, SPP1, A1CF, SDHAF4, CRP, SGPP2, RCAN3, OARD1, WFDC11, SIK2,
CCNB2, USP47, UBR2, ICAM2, IPCEF1, SMIM9, STYX, POF1B, GCSAM, LGI2, PREX2, SLC60A2, DHRS9, AP1G1, RBM43, TEX12, ZNF385D, IQCB1, C15orf40, ZNF846, FOLH1, SPINK1, C11orf86, PCDHA2, GOLGB1,
GARIN1B, UVRAG, ARHGAP32, ARL6IP1, SPINT4, TIAM2, CCDC169, FLVCR2, TMEM178A, CYP2D6, ZFP69, NUCKS1, MRPL30, PPP4R1, NT5DC3, DIPK1A, KRTAP19-7, SEC22A, RBFOX3, SPIC, BST1, ART4, SLC38A6, TAS2R7, RAMP2,
GHR, CHP1, ITGA8, KCTD16, CRYBB2, KLRD1, HOMER2, ARAP2, HIGD1A, ZNF345, MATCAP1, EPYC, CCDC152, AKR1C3, STMN1, VCF1, GNB1, SUPT3H, GFAP, CYSLTR2, HOOK1, NUCB2, CIMIP1, SLC25A25, NT5C3B,
GPR87, PAQR7, ADAMTS3, ZNF506, COL5A1, FAM228A, LPA, PAIP1, SPO11, CSN3, FMO5, PADI2, ANKRD28, IZUMO1, C22orf31, CTIF, YIPF4, CCDC70, ZNF165, TM9SF3, RUNDC3B, KMO, AMZ2, PEX13, GLB1L,
FBXO25, RALGAPA2, KRTAP4-9, ZNF432, KPNA4, ZFYVE27, CPD, H4C8, UFSP2, RCN2, RUNX2, PCDHGB1, ZNF570, ZNF493, KIFC1, CWH43, EFCAB13, TEX9, TBC1D9, RWDD2B, PKD2L1, CCIN, TDP1, TAAR6, PHEX,
CMA1, WDR41, C2orf76, USP30, ZFP69B, EN1, CALB2, ZNF112, SCAF11, FAM91A1, ZSCAN31, RDX, AKR7A2, ZNF181, USP40, VAMP2, ZNF442, LRFN5, TEX101, ASIP, PTGES3, PRKACB, IVNS1ABP, C1orf146, ZNF202,
TGFBR1, SPATA31E1, VTA1, ABCA8, TMTC2, CSRP1, CALD1, FAM171B, PHACTR2, CYFIP1, DIS3L2, ZNF641, RAB41, MRPL42, TAS2R13, LIN7A, CCDC88A, TOGARAM1, CD55, F5, RGS22, MOB3B, MEI4, SMCHD1, SAAL1,
HOXC6, LIPJ, LENEP, FAM53C, SORL1, CPVL, MMD, CENPQ, GFM2, DCUN1D5, MX1, CENPO, PDGFC, SPIN3, DNAAF4, MCPH1, FAM169A, PRKCZ, HYCC1, PIGU, METTL4, PSD3, STX12, NT5DC1, SGIP1,
LYPLAL1, USP14, POLR1D, IL1RAPL2, DPY19L1, CDH18, NTMT2, CMC1, TPH1, ZNF689, ZNF490, R3HDM4, TMEM128, TMEM42, CACNA2D1, FZR1, FAM220A, PALS2, CYBB, TM2D1, CFAP221, DEPDC7, SCGB1D4, PRKAR1A, TENT5A,
FAM114A2, SERPINI1, IDS, FKBP7, RHBDL3, MAGEB3, WNT5A, GRAMD1C, CT83, C8orf76, HOXD3, COX19, SNX16, DCLK3, HYKK, VAX1, ZCCHC3, FAF1, PAGE1, SLC12A5, PLEKHA3, HDHD5, MAML1, COX7B2, SCN7A,
YIPF6, GSDMC, VPS50, DCAF17, JKAMP, ZFP28, TCEANC2, CBX3, C5orf34, CYP11A1, VGLL2, GRM8, ASS1, TBCEL, NAPEPLD, NR1H4, FKBPL, APTX, CABYR, ECHDC1, ZFAND3, HNMT, TOB1, NEMP2, LTF,
ATP5IF1, SPMIP5, FBXO21, CCDC175, ZNF354C, CEP164, IP6K2, CHN1, TULP3, SLC35E3, KRT23, SAMD4A, CANX, ZNF605, CCDC190, SAMD8, TMEM126B, IFT20, SNRK, SGO2, VGLL3, PIP4P2, TMX1, UGT1A5, AASDHPPT,
ANO4, STX2, COL19A1, VPS36, CFAP263, MANEA, PEX2, ZNF594, CDK3, SC5D, SNX24, EPB41L4B, UBLCP1, NPY1R, KPNA6, SERPINB8, STRN3, HTR3A, AMTN, ZNF320, CCNB1IP1, DLGAP5, IFI16, PTPRM, H3-4,
ATP2C2, UBE2K, ZNF286A, RARRES1, NPSR1, SH2D1B, GCNT3, SIRT4, DPM1, AP1S3, GATAD1, CD200R1L, TRABD2A, MS4A7, NMI, OXSR1, ZNF587B, FOXR2, EVI2A, FUNDC1, ENPP5, RAB4B, CCDC38, ZNF736, DDX19B,
P4HA1, ZNF600, OOSP2, RAD21L1, USP18, APPL2, RRP1B, ZNF382, DEFB129, TXN2, AFDN, SCGB2A1, IPO8, TMCO2, OTOA, PCDHA12, XPO6, GOLT1B, SH3BGRL2, TALDO1, EFHB, KRT10, TNFSF13, RNF103, CFH,
LACTB2, DUSP12, MS4A3, SLITRK6, DEFB112, ALPP, PRKCA, ZPBP2, CCDC126, EVX2, RAB18, BCL2A1, AAR2, C11orf42, IL27, SLC44A3, BCLAF3, HIKESHI, SHLD1, LONP2, VCAN, PLA2G5, ZNF75A, LAIR2, KLHL24,
UBE3A, GK2, NXNL1, CRX, ZBTB18, SCAMP2, M6PR, ADAM23, LDHB, SLC6A8, MATR3, CYSLTR1, METTL23, EBAG9, MPHOSPH6, ATAD5, RRP36, CBX1, DIAPH3, NDST4, DRGX, NWD2, PTS, C8orf58, HLA-DQA2,
NHS, EVI2B, LGI1, TNNI3, PPP2R2A, DDX17, BECN1, CALN1, MPIG6B, CACNG3, JTB, PON2, CDC20B, ERCC6L, PRRG1, ADGRL4, SAXO6, STAT5B, C4BPB, FDCSP, ADAM18, KATNBL1, NAP1L1, PERP, CRYZ,
BCL10, ST8SIA2, ATP2A1, NRGN, NKAPD1, ODAM, SP100, TLR4, NSUN3, RAB3C, TAF4, SACS, PRPSAP2, SCAND3, AP1M1, TTC33, BKGD, RD3L, NEK5, STEAP2, TADA2B, SYT14, MRPL1, SEC62, C6orf47,
ACE, SPAM1, MRPL11, ZNF730, TTC14, CSNK2A1, FZD2, CHST10, IFT54, ZNF549, EIF4E2, CCDC170, PGC, LUC7L2, SOS1, GTSE1, DEFB113, ENPEP, SUSD5, BANF2, HMGCL, FRY, SERPINA12, SLC25A45, CRTAM,
FAM20C, CROT, TNFSF12, TAS2R43, CCDC39, ELAVL1, WDR47, DERA, ACRBP, GCA, TSSK2, MS4A5, GHITM, SERPINA6, MIPOL1, CDS2, RNF25, GPR137C, ANKIB1, C3orf38, TRAPPC13, CTXN2, FAM133A, FBXO36, RGL1,
TMEM186, TMEM41B, TC2N, ENPP4, ABCA5, CELA3A, NFE2L1, ANKRD40, LIPN, FAR2, ANGPTL1, MAST2, SLC30A9, SLC1A1, ITGB8, FNBP1, SUV39H2, TMEM132B, RFPL2, KRTAP9-1, LMOD3, CCDC89, MTA3, TNFRSF9, RB1CC1,
POM121L2, VPS29, PRR11, ANGPTL7, ZNF613, ARHGAP20, RCAN2, ZNF583, ARHGAP19, ARMH1, CLCN1, CD1E, CFAP161, WDR44, ZFAND6, RBMS1, PRMT9, LIPK, GPRIN2, PLD5, CRYBA1, TIGD4, MS4A6A, F2R, PCNP,
TMEM237, MAGEC1, FEM1B, H2AC1, NCKIPSD, ASNS, PEX1, SNX7, PHYHIPL, MAP3K7, EXOC7, ZNF14, H2AC11, MORN2, CNBD2, SYCE1L
